# negative regulation of Ras protein signal transduction

Organism: Drosophila melanogaster
Source: Gene Ontology annotations
Aspect: biological process
Evidence codes: HGI high-throughput genetic interaction; IBA biological aspect of ancestor; IMP mutant phenotype; ISS sequence or structural similarity

Any process that stops, prevents, or reduces the frequency, rate or extent of Ras protein signal transduction.

Genes annotated directly (4):
- Lztr1 (Leucine zipper like transcription regulator 1): involved in, IMP PMID:30442766; IBA
- sty (sprouty): involved in, IBA
- raskol (raskol): involved in, ISS
- alph (alphabet): involved in, HGI with Ras85D PMID:24643257

Identifier: GO:0046580
Synonyms: down regulation of Ras protein signal transduction; down-regulation of Ras protein signal transduction; downregulation of Ras protein signal transduction
Parent terms: is a regulation of Ras protein signal transduction; is a negative regulation of small GTPase mediated signal transduction
Regulates: negatively regulates Ras protein signal transduction
